STAG3L4 (Homo sapiens): relations recorded in curated interaction databases

STAG3L4 interacts with DDX39A (BioGRID) [PMID 32393512]; IKBIP (BioGRID) [PMID 33961781]; LMO1 (BioGRID) [PMID 33961781]; PRKAR2B (BioGRID) [PMID 33961781]; TSPAN15 (BioGRID) [PMID 33961781]; ZMYM6 (BioGRID) [PMID 33961781].